Gene set: hsa-miR-369-5p
Species: Homo sapiens
Database: Harmonizome dataset TargetScan Predicted Nonconserved microRNA Targets
Link: http://www.targetscan.org/cgi-bin/targetscan/vert_70/targetscan.cgi?mirg=hsa-miR-369-5p
Set type: microRNA
Association: target gene-microRNA associations predicted using nonconserved miRNA seed sequences
Measurement: association by computational motif search

Genes (27):
FRK, ODF2L, ABCG1, HERC4, RP2, DIS3L, MACF1, LILRA6, AZI2, LPL, ZSCAN30, ID4, TLCD4, OSGIN2, CALHM5, PAK4, SF3B3, TPRX1, CALM3, HSPH1, H3C13, ZBTB32, KLHL31, RFX7, CDH19,
MANEA, EPS8L1
